placental growth factor receptor activity (GO:0036332)
Mus musculus, miEAA, GO Annotations indirect mature

microRNAs (6):
- mmu-miR-181a-5p
- mmu-miR-200a-3p
- mmu-miR-200b-3p
- mmu-miR-200c-3p
- mmu-miR-429-3p
- mmu-miR-9-5p
